GO term: complement activation
Species: Macaca mulatta
Database: Gene Ontology annotations
Description: Any process involved in the activation of any of the steps of the complement cascade, which allows for the direct killing of microbes, the disposal of immune complexes, and the regulation of other immune processes; the initial steps of complement activation involve one of three pathways, the classical pathway, the alternative pathway, and the lectin pathway, all of which lead to the terminal complement pathway.
Identifier: GO:0006956
Synonyms: complement cascade; complement response
Parent terms: is a immune effector process; is a activation of immune response; is a humoral immune response
Child terms with annotated genes: complement activation, lectin pathway (14); complement activation, alternative pathway (6); complement activation, classical pathway (10); complement activation, GZMK pathway (9)
Aspect: biological process
Evidence codes: IBA biological aspect of ancestor; IEA electronic annotation

Genes annotated directly (4):
- C7 (complement C7): involved in, IEA; IBA
- C8A (complement C8 alpha chain): involved in, IBA
- CFHR5 (complement factor H related 5): involved in, IBA
- LOC714514 (complement C3): involved in, IEA; IBA

Genes annotated directly: involved in, IEA (13):
C4B C5 C2 C1S MASP2 C1R MASP1 FCN3 LOC721200 LOC723314 C8G CFI CFB

Genes annotated directly: involved in, IBA; IEA (5):
- C6 (complement C6)
- C9 (complement C9)
- C3 (complement C3)
- C8B (complement C8 beta chain)
- CFH (complement factor H)

Further genes annotated to more specific terms (24):
- A0A5F8ADS5
- F7HL06
- LOC712405
- MBL1 (mannose binding lectin 1)
- MBL2 (mannose binding lectin 2)
- A0A5F7ZNN1
- H9H4Y2
- SFTPA1 (surfactant protein A1)
- SFTPD (surfactant protein D)
- C1QC (complement C1q C chain)
- A0A5F8AD54
- C1QB (complement C1q B chain)
- COLEC11 (collectin subfamily member 11)
- COLEC10 (collectin subfamily member 10)
- ALLC (allantoicase)
- GZMK (granzyme K)
- FCN2 (ficolin 2)
- CR1 (complement C3b/C4b receptor 1)
- H9H2V9
- CFP (complement factor properdin)
- CFD (complement factor D)
- KRT1 (keratin 1)
- CR2 (complement C3d receptor 2)
- LOC701715
